Chrysosplenium americanum: curated Gene Ontology annotations
Source: UniProt-GOA
Evidence codes: EXP inferred from experiment; IDA direct assay

flavonoid metabolic process (biological process, GO:0009812)
- OMT1 (Flavone 3'-O-methyltransferase OMT1): involved in, IDA PMID:9514654
- FOMT1 (Flavonoid 3'-O-methyltransferase FOMT): involved in, IDA PMID:9002616; involved in, IDA PMID:15499381
- OMT2 (Flavone 3'-O-methyltransferase OMT2): involved in, IDA PMID:9514654

S-adenosylmethionine-dependent methyltransferase activity (molecular function, GO:0008757)
- FOMT1: enables, IDA PMID:9002616; enables, IDA PMID:15499381

caffeate O-methyltransferase activity (molecular function, GO:0047763)
- OMT1: enables, EXP PMID:9514654
- OMT2: enables, EXP PMID:9514654

flavone 3'-O-methyltransferase activity (molecular function, GO:0102822)
- OMT1: enables, IDA PMID:9514654
- OMT2: enables, IDA PMID:9514654

quercetin 3-O-methyltransferase activity (molecular function, GO:0030755)
- OMT1: enables, IDA PMID:9514654
- OMT2: enables, IDA PMID:9514654
